GO term: lymphocyte chemotaxis across high endothelial venule
Species: Macaca mulatta
Database: Gene Ontology annotations
Description: The movement of a lymphocyte to cross a high endothelial venule in response to an external stimulus.
Identifier: GO:0002518
Parent terms: is a lymphocyte chemotaxis
Child terms with annotated genes: B cell chemotaxis across high endothelial venule (1)
Aspect: biological process
Evidence codes: IEA electronic annotation

Genes annotated directly (1):
- CXCL13 (C-X-C motif chemokine ligand 13): involved in, IEA
